# regulation of hormone metabolic process

Organism: Homo sapiens
Source: Harmonizome dataset GO Biological Process Annotations 2015
Set type: biological process

Any process that modulates the frequency, rate or extent of the chemical reactions and pathways involving any hormone. (Gene Ontology, GO_0032350)

Genes (29):
AKR1C3, ARNT, ATP1A1, BMP2, BMP5, BMP6, CACNA1A, CYP17A1, DKK3, DUOXA1, DUOXA2, FFAR3, GAL, GATA3, HIF1A, HPN, IGF1R, IGF2, KDM1A, NR3C1, PAX8, PDE8B, POR, REST, STC2,
STUB1, TCF7L2, TRERF1, WNT4

Link: http://amigo.geneontology.org/amigo/term/GO:0032350
